Phenotype: respiratory growth: absent (acetate | ethanol)
Species: Saccharomyces cerevisiae S288C
Database: Saccharomyces Genome Database phenotype annotations
Parent terms: is a respiratory growth: absent

Genes whose perturbation gives this phenotype (2):
- ACO1 (aconitate hydratase ACO1): null, classical genetics, nonfermentable carbon sources PMID:18577574
- FUM1 (fumarase FUM1): null, classical genetics, nonfermentable carbon sources PMID:18577574
